Organism: Homo sapiens
Source: DisGeNET, all sources
Class: Disease or Syndrome

Score below 0.1, mostly text-mined (16):
- SCN1A (sodium voltage-gated channel alpha subunit 1)
- CHRNA4 (cholinergic receptor nicotinic alpha 4 subunit)
- LGI1 (leucine rich glioma inactivated 1)
- ALDH7A1 (aldehyde dehydrogenase 7 family member A1)
- CACNB4 (calcium voltage-gated channel auxiliary subunit beta 4)
- CHRNB2 (cholinergic receptor nicotinic beta 2 subunit)
- CLCN2 (chloride voltage-gated channel 2)
- GABRG2 (gamma-aminobutyric acid type A receptor subunit gamma2)
- HTC2 (hypertrichosis 2 (generalized, congenital))
- KCNQ3 (potassium voltage-gated channel subfamily Q member 3)
- RORB (RAR related orphan receptor B)
- SCN1B (sodium voltage-gated channel beta subunit 1)
- FIG4 (FIG4 phosphoinositide 5-phosphatase)
- ADAM22 (ADAM metallopeptidase domain 22)
- PCDH19 (protocadherin 19)
- PRRT2 (proline rich transmembrane protein 2)

Disease: Familial Epilepsies
UMLS: C0391958
